GO term: formation of translation preinitiation complex
Species: Dictyostelium discoideum
Database: Gene Ontology annotations
Description: The joining of the small ribosomal subunit, ternary complex, and mRNA.
Identifier: GO:0001731
Synonyms: formation of translation pre-initiation complex; translation preinitiation complex assembly
Parent terms: is a protein-RNA complex assembly; part of cytoplasmic translational initiation
Aspect: biological process
Evidence codes: IBA biological aspect of ancestor; IEA electronic annotation

Genes annotated directly (3):
- DDB_G0287639 (hypothetical protein): involved in, IEA; IBA
- eIF2s2 (eIF-3 beta): involved in, IBA
- eif2G (translation initiation factor 2 gamma): involved in, IBA
